Organism: Homo sapiens
Source: Harmonizome dataset DisGeNET Gene-Disease Associations
Set type: disease
Association: gene-disease associations curated from genetic association studies
Measurement: genetic association by data aggregation from genome-wide association and other genetic association studies

Genes (24):
ZNF469, MTHFR, JAK2, MMP7, LCN2, CYP2C9, VKORC1, F5, PROC, CD55, SERPINC1, CALR, THBS1, EPO, F2, BCS1L, AFP, SERPINE1, STMN2, GFI1B, MPL, GPLD1, TET2, DBI

Gene set: Budd-Chiari Syndrome
Link: https://www.disgenet.org/browser/0/1/0/C0856761
